# AATF

Organism: Homo sapiens
Source: Harmonizome dataset Hub Proteins Protein-Protein Interactions
Set type: hub protein
Association: protein-hub protein associations from aggregated protein-protein interaction data
Measurement: association by data aggregation

apoptosis antagonizing transcription factor. The protein encoded by this gene was identified on the basis of its interaction with MAP3K12/DLK, a protein kinase known to be involved in the induction of cell apoptosis. This gene product contains a leucine zipper, which is a characteristic motif of transcription factors, and was shown to exhibit strong transactivation activity when fused to Gal4 DNA binding domain. Overexpression of this gene interfered with MAP3K12 induced apoptosis. [provided by RefSeq, Jul 2008] (NCBI Entrez Gene Database, 26574)

Genes (64):
BMS1, BYSL, CCL14, CDC7, DCPS, DDX52, DIP2A, DKC1, DNAJC19, EMC8, EMG1, ESF1, FAF1, GBP2, HEATR1, IMP3, IMP4, KRI1, KRR1, LTV1, MBD5, MPHOSPH10, NABP1, NGDN, NOB1,
NOL6, NOP14, NOP56, NOP58, NSMCE3, PDCD11, PFDN1, PNO1, POLR2L, PRC1, PWP2, RCL1, RIOK2, RPF2, RPL36A, RPLP0, RPS13, RPS17P2, RPS17P3, RPS20, RPS3, RPS5, RPS7, RRP12, RRP9,
RSL1D1, SPSB1, TBL3, TFIP11, TRIM21, TSR1, TXNL4A, UTP15, UTP18, UTP20, UTP4, UTP6, WDR36, WDR46

Link: http://www.ncbi.nlm.nih.gov/gene/26574
